# Charcot-Marie-Tooth disease type 1D

Organism: Rattus norvegicus
Source: Alliance of Genome Resources disease annotations
Evidence codes: IEA electronic annotation

A Charcot-Marie-Tooth disease type 1 that has material basis in mutation in the early growth response gene-2 (EGR2).

Associated genes (1):
- Egr2 (early growth response 2): implicated via orthology, IEA based on EGR2 (Hsa)

Identifier: DOID:0110150
Synonyms: Charcot-Marie-Tooth disease, demyelinating, Type 1D; Charcot-Marie-Tooth Neuropathy, Type 1D; CMT1D; hereditary motor and sensory neuropathy 1D; HMSN 1D; HMSN1D
Parent terms: is a Charcot-Marie-Tooth disease type 1; is a autosomal dominant disease
